Disease: hypogonadotropic hypogonadism 2 with or without anosmia
Species: Rattus norvegicus
Database: Rat Genome Database disease ontology annotations
Description: A hypogonadotropic hypogonadism that has material basis in heterozygous mutation in the FGFR1 gene on chromosome 8p11, sometimes in association with mutation in other genes.
Identifier: DOID:0090083
Synonyms: HH2; KAL2; Kallmann syndrome 2
Parent terms: is a autosomal dominant disease; is a hypogonadotropic hypogonadism; is a Kallmann syndrome
Evidence codes: ISO sequence orthology

Genes annotated directly (2):
- Prokr2 (prokineticin receptor 2): ISO from ClinVar PMID:11259612
- Fgfr1 (Fibroblast growth factor receptor 1): ISO from OMIM; ISO from ClinVar PMID:10861678
